Organism: Homo sapiens
Source: DSigDB
Evidence: ChEMBL activity

Targets (1):
- OPRK1 (opioid receptor kappa 1)

Compound: Salvinorin A
